# Sox3 (SRY (sex determining region Y)-box 3)

Organism: Mus musculus
Source: DoRothEA, low-confidence levels D and E
Confidence scale: A (highest, curated) to E (lowest, predicted from motifs or co-expression)

Confidence E, positive mode of regulation (860):
1110065P20Rik, 2900026A02Rik, 4930550C14Rik, A1cf, Abca7, Abcb4, Abhd12b, Ablim2, Abracl, Acacb, Acad10, Acad12, Acap3, Acbd3, Acot13, Acsf2, Acss1, Actb, Actr3, Adam20, Adam21, Adam25, Adam30, Adam39, Adamts4,
Adamtsl1, Adar, Adcy10, Add3, Adprhl1, Aff3, Agpat1, Agrn, Ahcyl2, Akain1, Akap19, Akp3, Aldob, Alox12, Alpi, Alppl2, Amd1, Amd2, Amot, Amotl1, Angptl4, Ank3, Ankk1, Ankrd34c, Ankrd6,
Ankrd65, Ano8, Ap1ar, Apc, Apobec3, Arhgap21, Arhgap22, Arid5b, Arnt2, Arpc2, Arrdc4, Asb15, Asb2, Asf1a, Atl1, Atp2b2, Atxn2, AU040320, Avil, AW209491, AY761185, B020011L13Rik, Baz2b, Bbox1, BC024978,
Bdh1, Bean1, Bend6, Bin1, Bloc1s4, Brca2, Brsk2, Bsg, C2, C9orf72, Cacng5, Camkk2, Caps2, Cbln1, Cbs, Ccdc154, Ccdc182, Ccdc30, Ccdc71, Ccdc80, Ccdc88a, Ccdc88b, Ccdc88c, Ccl12, Ccl8,
Ccm2l, Ccnh, Ccr8, Cd2, Cd226, Cdc42se2, Cdcp1, Cdhr1, Cdk12, Cdk5r1, Ceacam1, Ceacam10, Ceacam2, Celf2, Cenpm, Cep135, Cerkl, Cers5, Cfap206, Cfap69, Chd2, Chmp1b, Chn2, Chrm4, Chrna4,
Chrna7, Chst3, Cimip1, Cinp, Cldnd1, Clec4d, Cln3, Cmip, Cmtm5, Cngb1, Cnot3, Cnr1, Cntn1, Col15a1, Cox11, Coxfa4l2, Cpsf6, Cpvl, Cpz, Cr2, Crhr1, Crip2, Cript, Cripto, Cryba1,
Crybg2, Csde1, Cuedc1, Cwc25, Cxcl10, Cybb, Cyp2a12, Cyp2a22, Cyp2d10, Cyp2d11, Cyp2d12, Cyp2d22, Cyp2d26, Cyp2d34, Cyp2d40, Cyp2d9, Cyp2r1, Cyp4b1, Cyp4f13, Cyp4f16, Cyp4f17, Cyp4f37, Cyp4x1, Dact2, Dact3,
Dbr1, Dcc, Dclre1c, Dcx, Ddx55, Ddx60, Defa17, Defa2, Defa20, Defa21, Defa22, Defa23, Defa24, Defa25, Defa26, Defa27, Defa28, Defa29, Defa3, Defa30, Defa31, Defa32, Defa33, Defa34, Defa35,
Defa36, Defa37, Defa38, Defa39, Defa40, Defa41, Defa42, Defa43, Defa5, Dennd2b, Dennd3, Dgcr8, Dhx38, Dido1, Diras1, Dmac2l, Dmbt1, Dmc1, Dmrta1, Dmxl2, Dnaaf4, Dnah2, Dnah3, Dnase2a, Dop1b,
Dpp6, Dpp8, Duoxa1, Dynll2, Ebag9, Echdc1, Edc4, Eddm3b, Edf1, Ednra, Eef1d, Efhc1, Efna2, Egr2, Ehmt2, Eif3f, Eif4e3, Elf1, Elmo2, Elmod1, Elp2, Elp6, Emc9, Eml5, Emsy,
Enam, Eno3, Enoph1, Entrep1, Epg5, Epha10, Eri1, Esr1, Esrp1, Etv6, Evi5, Evi5l, Ewsr1, Exph5, Eya2, Ezh1, F11r, F8, Fabp6, Fam161a, Fam217a, Fam228b, Fam240a, Fam3d, Fam78a,
Fbxl14, Fbxo32, Fdft1, Fgf11, Fgf8, Fgfr4, Fggy, Fkbp2, Fmnl3, Fmo2, Fscn3, Fsip2, Fstl3, Fut1, Fzd7, Gab2, Gak, Gale, Galnt14, Galnt17, Gata2, Gata4, Gatad2a, Gbp5, Gc,
Gdf15, Gdf9, Gemin6, Ggct, Ggcx, Ghr, Gid8, Gimd1, Gipr, Glipr1l2, Gnal, Gnaz, Gng8, Gnl3, Gnrhr, Gpat2, Gpatch8, Gphr, Gpr82, Gpx4, Grap, Grb14, Greb1, Grip1, Grxcr2,
Gsc, Gstcd, Gstm5, Gtf2h2, Gtf2ird1, Gtpbp10, Gtpbp2, Gtpbp3, Gucy1a1, H2-DMb1, H2-DMb2, H2-Ob, H2bc3, H6pd, Hba-x, Hcls1, Hcn3, Hebp2, Heph, Hes2, Hes6, Hey1, Hhat, Hic1, Higd1c,
Hipk3, Hmgcs1, Hnrnpll, Hnrnpm, Hsdl2, Hsp90ab1, Hspa13, Idh1, Ifi44, Ifna1, Ifna11, Ifna12, Ifna13, Ifna14, Ifna15, Ifna16, Ifna2, Ifna4, Ifna5, Ifna6, Ifna7, Ifna9, Ifnab, Igf1r, Il25,
Ilkap, Ints12, Isl1, Isl2, Ist1, Itga7, Itga9, Itgb1, Itgbl1, Itpr1, Itprip, Ivns1abp, Jup, Kansl3, Kcnk4, Kcnn1, Kctd17, Kif12, Kit, Klhdc3, Klhl3, Klhl5, Klhl9, Klk1, Klk1b1,
Klk1b11, Klk1b16, Klk1b21, Klk1b22, Klk1b24, Klk1b26, Klk1b27, Klk1b3, Klk1b4, Klk1b5, Klk1b8, Klk1b9, Klrd1, Kmt5b, Kntc1, Lamtor2, Lancl2, Larp1b, Ldb3, Ldlrad4, Lgals9, Lipa, Lmbr1l, Loxhd1, Lpcat1,
Lpo, Lrrc45, Lrrd1, Lrrk2, Lsm14b, Ltn1, Ly6g5c, Lyg2, Lztr1, Maneal, Map1a, Map4k5, Mapk8, Marchf6, Marf1, Mcrip1, Me3, Mea1, Mettl4, Mettl9, Mfng, Minpp1, Mlxip, Mme, Mobp,
Morc2a, Morc2b, Mov10l1, Moxd1, Mpg, Mphosph6, Mpnd, Mrpl42, Mrpl47, Ms4a6b, Ms4a6c, Ms4a6d, Msantd3, Mss51, Msx1, Mthfd2l, Mtus1, Myf5, Myh14, Myl3, Mylk3, Myo1a, Myo1b, Myo1e, Myo9a,
Mzt2, Naa40, Ncan, Ncoa5, Nde1, Ndufb5, Ndufs2, Ndufv3, Nfasc, Nfatc3, Nfatc4, Nfe2l3, Nfib, Nkapl, Nmb, Nobox, Nox4, Npvf, Nrde2, Nrep, Nrtn, Nrxn2, Nsmce4a, Nt5c, Nts,
Nubp2, Nup107, Nup160, Nup214, Nxf2, Nxf7, Obscn, Ociad2, Odad2, Oit3, Olig1, Or10q1, Or10q12, Or10q1b, Or12d17, Or2a25, Or2j3, Or2t29, Or2t43, Or2t46, Or2t47, Or2t48, Or2t49, Or4f6, Or51g1,
Ovol1, Oxct1, P2ry12, Pam, Pamr1, Pank2, Paqr9, Parvg, Patj, Pcsk2, Pcyt1b, Pdcl3, Pde2a, Pde4d, Pde8a, Pde9a, Pdgfra, Pdpn, Pdrg1, Pdyn, Pdzk1ip1, Peg3, Pex11g, Pgr, Phex,
Phldb2, Phlpp2, Piezo2, Pigq, Pik3ap1, Pik3cb, Pin4, Pkd2l1, Pkm, Pkp3, Plac1, Plcg1, Plekha7, Pls3, Pmpca, Postn, Ppp1r14b, Ppp1r18, Ppp1r37, Ppp2r1b, Prg2, Prg3, Prkar1a, Prkar1b, Prkar2b,
Prkcg, Prmt2ip, Prok2, Prr14, Prss1, Prss2, Prss3, Prss45, Prx, Psma1, Psma2, Ptbp2, Ptov1, Ptpra, Pusl1, Pvalb, Pyroxd2, Rab27a, Rasa3, Rasgrf1, Rasl12, Rbm26, Rcbtb2, Rccd1, Rexo5,
Rgma, Rgs21, Rgs3, Rgsl1, Rhag, Rhbdf1, Rhobtb1, Ric3, Rims1, Rnf166, Rnf25, Rnf39, Rnf43, Rorb, Rpgrip1, Rpl37, Rps6kc1, Rsl1, Rslcan18, Rsrc2, Rtl6, Runx1, Sacs, Sall3, Samd3,
Samd4, Sardh, Sbk3, Scgb3a1, Sdc3, Sec16b, Sec22c, Sel1l2, Selenoo, Sema4g, Sesn3, Setd4, Setd5, Sfpq, Sft2d2, Sfxn5, Sh2b1, Sh2d3c, Sh2d4b, Sh3bp2, Sh3bp5l, Sh3kbp1, Sh3pxd2b, Shf, Shroom1,
Siglece, Sinhcaf, Six5, Skap2, Slc12a1, Slc14a2, Slc16a12, Slc1a4, Slc1a6, Slc24a1, Slc24a4, Slc25a14, Slc26a7, Slc27a4, Slc2a9, Slc35f3, Slc38a1, Slc39a6, Slc40a1, Slc41a3, Slc4a4, Slc5a1, Slc5a8, Slco5a1, Slfn1,
Slfn2, Slfn3, Slfn4, Smarca4, Smarcc1, Smarce1, Sned1, Snrnp200, Snrnp70, Snx13, Snx2, Sofu1, Sorbs1, Sord, Sox11, Spata20, Spata31g1, Speg, Spem1, Spink4, Spint1, Spns3, Spsb3, Srpk2, Srpk3,
Srsf6, Srsf7, St7, Stam, Stap2, Stat5a, Stk36, Stmn1, Stmn3, Stra6, Stxbp4, Sufu, Sun3, Supt16, Sybu, Syne1, Syt10, Tas1r1, Tbc1d14, Tbc1d16, Tbc1d8, Tbx19, Tchh, Tcp11x2, Tead2,
Tent5d, Tep1, Tex30, Tex38, Tex56, Tff2, Tie1, Tipin, Tjap1, Tjp1, Tjp2, Tjp3, Tle5, Tmc6, Tmcc1, Tmco1, Tmem121b, Tmem158, Tmem163, Tmem236, Tmem269, Tmem94, Tmem98, Tmsb4x, Tnc,
Tnfrsf4, Tnfrsf8, Tnpo3, Tnrc18, Tom1l1, Tpbg, Tprn, Traf2, Trappc14, Trappc9, Trarg1, Trf, Triap1, Trim33, Trim75, Triml2, Trmt1l, Trpv3, Try10, Try4, Try5, Tspan14, Ttc21a, Txndc9, Tyw1,
U2surp, Ubap1, Ube2q2, Ubqln4, Ubqlnl, Uimc1, Ulk3, Uqcrq, Usf1, Ush1c, Usp36, Usp47, Usp49, Usp54, Uxs1, Vav2, Vav3, Vmn1r233, Vmn1r234, Vmn1r235, Vmn1r236, Vmn1r237, Vps13d, Vps25, Vtcn1,
Vwa7, Wdfy4, Wdr11, Wsb1, Wwc2, Wwox, Xcr1, Xpc, Xpo1, Ydjc, Ylpm1, Ypel1, Zan, Zbtb45, Zc3h11a, Zc3h6, Zfp106, Zfp108, Zfp109, Zfp114, Zfp128, Zfp141, Zfp235, Zfp263, Zfp273,
Zfp334, Zfp358, Zfp385a, Zfp385b, Zfp386, Zfp42, Zfp429, Zfp455, Zfp456, Zfp457, Zfp493, Zfp58, Zfp595, Zfp706, Zfp708, Zfp719, Zfp72, Zfp738, Zfp78, Zfp85, Zfp87, Zfp874a, Zfp874b, Zfp93, Zfp941,
Zfp953, Zfy1, Zfy2, Zfyve27, Zkscan3, Zkscan4, Zmat3, Zng1, Zpbp, Zscan2
